retrograde transport, vesicle recycling within Golgi
Mus musculus, Gene Ontology annotations

The retrograde movement of substances within the Golgi, mediated by COP I vesicles. Cis-Golgi vesicles are constantly moving forward through the Golgi stack by cisternal progression, eventually becoming trans-Golgi vesicles. They then selectively transport membrane and luminal proteins from the trans- to the medial-Golgi while leaving others behind in the trans-Golgi cisternae; similarly, they selectively move proteins from the medial- to the cis-Golgi.

Identifier: GO:0000301
Synonyms: retrograde (vesicle recycling within Golgi) transport
Parent terms: is a intra-Golgi vesicle-mediated transport
Aspect: biological process
Evidence codes: IBA biological aspect of ancestor; IEA electronic annotation; ISO sequence orthology; ISS sequence or structural similarity

Genes annotated directly (12):
- Cog2 (component of oligomeric golgi complex 2): involved in, IEA; ISO
- Cog6 (component of oligomeric golgi complex 6): involved in, ISS; IBA; ISO
- Cog4 (component of oligomeric golgi complex 4): involved in, IBA; ISO
- Cog7 (component of oligomeric golgi complex 7): involved in, ISO
- Cog3 (component of oligomeric golgi complex 3): involved in, IBA; ISO
- Dop1b (DOP1 leucine zipper like protein B): involved in, IBA
- Dop1a (DOP1 leucine zipper like protein A): involved in, IBA
- Cog5 (component of oligomeric golgi complex 5): involved in, IEA; ISO
- Golga5 (golgin A5): involved in, IBA; ISO
- Cog1 (component of oligomeric golgi complex 1): involved in, IEA; ISO
- Cux1 (cut-like homeobox 1): involved in, ISO
- Cog8 (component of oligomeric golgi complex 8): involved in, IBA; IEA; ISO
